# positive regulation of fructose 1,6-bisphosphate 1-phosphatase activity (GO:0060550)

Organism: Mus musculus
Source: miEAA, GO Annotations indirect mature

microRNAs (2):
mmu-miR-125a-5p mmu-miR-146a-5p
